Gene list: MP_ABNORMAL_ECTOPLACENTAL_CONE_MORPHOLOGY
Species: Mus musculus
Database: MSigDB 2026.2.Mm, Mammalian Phenotype Ontology
Description: any structural anomaly of the thickened trophoblast of the blastocyst in rodents that becomes the fetal portion of the placenta
Exact source: MP:0005032

Members (35):
Atad3a, Aurkb, Bptf, Chm, Cr1l, Cxxc1, Dhx9, Dnmt3l, Erf, Ets2, Fbxl5, Gnpnat1, Hand1, Lama1, Map2k1, Mapk1, Mtor, N6amt1, Nf2, Nodal, Pnpla6, Pou2f1, Ppp1r8, Prl4a1, Ptbp1,
Rangap1, Rtel1, Smad2, Smad4, Sox2, Terf1, Tfap2c, Tfdp1, Thbd, Tsix
